GO term: alpha-1,4-glucan glucosyltransferase (UDP-glucose donor) activity
Species: Candida albicans SC5314
Database: Gene Ontology annotations
Description: Catalysis of the reaction: [(1->4)-alpha-D-glucosyl](n) + UDP-alpha-D-glucose = [(1->4)-alpha-D-glucosyl](n+1) + H+ + UDP.
Identifier: GO:0004373
Synonyms: glycogen (starch) synthetase activity; glyucogen (starch) synthase activity
Parent terms: is a alpha-1,4-glucan glucosyltransferase (NDP-glucose donor) activity; is a UDP-glucosyltransferase activity
Aspect: molecular function
Evidence codes: IBA biological aspect of ancestor; IDA direct assay; IMP mutant phenotype

Genes annotated directly (2):
- GAC1 (protein phosphatase regulator): enables, IDA PMID:39315809
- GSY1 (glycogen (starch) synthase): enables, IMP PMID:36840583; IBA
